Disease: Athabaskan brainstem dysgenesis syndrome
Species: Rattus norvegicus
Database: Rat Genome Database disease ontology annotations
Description: A brain disease that is characterized by brainstem dysgenesis, has material basis in homozygous mutations in the HOXA1 gene.
Identifier: DOID:0050682
Synonyms: ABDS; Athabaskan brainstem dysgenesis; HOXA1-RELATED CONDITION; HOXA1-RELATED DISORDER; HUMAN HOXA1 SYNDROMES; Navajo brainstem syndrome
Parent terms: is a autosomal recessive disease; is a sensorineural hearing loss; is a ocular motility disease; is a Nervous System Malformations; is a brain disease
Evidence codes: ISO sequence orthology; ISS sequence or structural similarity

Genes annotated directly (1):
- Hoxa1 (homeobox A1): ISO from OMIM; ISO PMID:18412118; ISO from CTD PMID:24239177; 2 more
